# beta-catenin binding

Organism: Homo sapiens
Source: miEAA, miRPathDB GO Molecular function mature

microRNAs (35):
- hsa-miR-29a-3p
- hsa-miR-335-5p
- hsa-miR-590-5p
- hsa-miR-182-5p
- hsa-miR-145-5p
- hsa-miR-200c-3p
- hsa-miR-29b-3p
- hsa-miR-140-5p
- hsa-miR-223-3p
- hsa-miR-135a-5p
- hsa-miR-3149
- hsa-miR-1246
- hsa-miR-19a-3p
- hsa-miR-206
- hsa-miR-4641
- hsa-miR-199a-5p
- hsa-miR-744-5p
- hsa-miR-195-5p
- hsa-miR-218-5p
- hsa-miR-15a-5p
- hsa-miR-548c-3p
- hsa-miR-6836-5p
- hsa-miR-6132
- hsa-miR-15b-5p
- hsa-miR-101-3p
- hsa-miR-497-5p
- hsa-miR-34a-5p
- hsa-miR-138-5p
- hsa-miR-92a-3p
- hsa-miR-592
- hsa-miR-1244
- hsa-miR-1296-3p
- hsa-miR-9-5p
- hsa-miR-34c-3p
- hsa-miR-574-3p
